Curated Gene Ontology annotations of one organism
Evidence codes: NAS non-traceable author statement; TAS traceable author statement

chloroplast (cellular component, GO:0009507)
- P83584 (Ferredoxin): located in, TAS PMID:12620316

electron transfer activity (molecular function, GO:0009055)
- P83584: enables, TAS PMID:12620316

ferrous iron binding (molecular function, GO:0008198)
- P83584: enables, NAS PMID:12620316

ferredoxin metabolic process (biological process, GO:0006124)
- P83584: involved in, TAS PMID:12620316

Organism: Solanum lasiocarpum
